# 509 min post first-cleavage Ce

Organism: Caenorhabditis elegans
Source: WormBase development annotations

The time period encompassing the 509th minute post first cleavage at 20 Centigrade with respect to Sulston's lineage tree.

Genes expressed at this stage: WBPaper00040986 (56):
ceh-16, elt-1, lsy-27, myrf-2, C50F7.5, nhr-68, R144.3, nhr-23, mnm-2, ges-1, madf-10, unc-130, nfyb-1, cdc-5L, lin-39, zip-8, elt-6, alr-1, egl-5, pgp-3, F21D5.9, nhr-49, attf-4, mab-5, egl-27,
saeg-2, eor-1, rad-54.L2, lin-26, nhr-171, nhr-69, cnd-1, nhr-25, rbm-26, die-1, ama-1, cep-1, ttx-3, sup-37, tps-2, C25D7.10, ceh-43, dsl-1, glp-1, swsn-7, tbx-8, pha-4, sdz-28, ceh-6, dhhc-10,
gadr-1, fkh-4, ceh-21, pal-1, ceh-41, moe-3

Identifier: WBls:0000620
Parent terms: is a occurrent; is a C. elegans life stage occurring during 2-fold embryo; part of 2-fold embryo Ce
